Transcription factor: SRCAP (Snf2 related CREBBP activator protein)
Species: Homo sapiens
Database: ChEA3, Enrichr query co-occurrence library
Content: the 300 genes that most often appear with the factor in gene lists submitted for enrichment analysis

Co-occurring genes (299):
NCOA3 SRRM2 EP300 CREBBP KDM6B ARID1A KMT2C BHLHE40 TRAF3 ANKRD11 ASH1L SMARCA4 POLR1G TNRC6B POLR2A HOOK2 PXDN DDR2 EGR1 MED13L NCOR2 LRIG1 CHD2 PKN1 HHAT
ARID1B TRIO SPEN CDKN1A PDPK1 FOXP1 RNASE12 WNK1 FOS POLR1B PLEC FOSL2 POGZ JUN PTEN ERBIN DOT1L AURKB MYH9 AHNAK SPAG9 MYC KMT2E TCF7L2 KMT2B
THBS1 MYO9B HUWE1 TBL1XR1 TRRAP ATXN2L ZMIZ1 CTDSP2 DYRK1A EPRS1 ZFP36L1 SETD5 FLNB CHD7 EP400 WDFY3 ADNP BAZ2A CLTC DDX21 LMNA HOOK1 JUNB CTNNB1 AGO2
STAT3 MYH10 PRRC2C CUL3 MDM2 ATP2A2 FEM1C HNRNPU KMT2A NCKAP1 ATP1B1 NCOA6 ERRFI1 SLC7A5 CELSR1 RERE CHD6 FASN CHD4 SON PRKCSH PRNP LCOR KDM5B DNMT3A
GSE1 GNPDA1 PRRC2A MELTF BRD2 DUSP6 KLF6 DUSP12 MCL1 AFF4 DDIT4 CDK12 ATP1A1 EIF1 SMG1 DNPEP PFKFB3 GIGYF1 TRIB1 FANCA BPTF NAV2 ZFHX3 NOTCH1 IGF1R
NFAT5 NSD1 UBR4 PITRM1 PIK3R1 CHD1 KAT6A TNFAIP3 DST PRRC2B IRF2BP2 DNMT1 CPEB4 VCL BCL9L ACTB FBRS BRWD1 LDLR CHD3 WAC IQGAP1 LARP1 SLC2A1 HIPK2
PPP1R15A SERPINB8 GADD45B TRIP12 HIF1A NOTCH2 RREB1 PHLDA1 SGK1 ARHGAP5 CD44 CEBPB HCFC1 MIDN DUSP5 EZR PTBP1 SEC16A MACF1 JUP HSPA8 HSP90AA1 BRD4 MAPK1 GSK3B
MRPS7 TFRC JARID2 TCF7L1 DYNC1H1 NIPBL SERBP1 DDX3X CHD9 BTG2 SFPQ ATF3 AHDC1 HSP90AB1 EFNA2 ANK2 CIC VEGFA FBXO11 PABPC1 SLC38A2 ACTN1 NUCLEOLIN RBM39 PTP4A1
ARID5B IER3 MDC1 PPP1R15B MED13 YWHAZ UBR5 GDF15 HSPH1 SETD2 KHSRP MYO10 STAT1 FNDC3B NFIL3 DPYSL2 CSNK1E FLNA DDX17 MEF2D NDRG1 QRICH1 LPP ATF4 DHX15
MKI67 SF3B1 MRPS12 SETD1A CHD8 ITM2C AKAP13 KPNB1 SOX4 PHF2 AXL PRKDC HOOK3 TOP1 FGFR1 NCOR1 ZFP36L2 HIPK1 HMGA1 KMT5B SDC4 DOCK5 EIF4G1 MRTFA NFKB1
RHOB CDC42BPB RUNX1 TNRC18 DLEC1 NFKBIA EIF5 BTG1 NFIB RFX7 SMAD3 NFIC DHX8 SQSTM1 GTPBP4 ARHGEF2 LONP1 FURIN ABR CTCF SLC38A1 PTPN1 PKM TOP2A SPTBN1
CHEK2 ZFP36 H2AX KMT2D PIGU MAPK6 PPRC1 VIM UTRN PLK1 FTH1 EPHA2 KDM4B SMARCC2 ILF2 MATR3 MAT2A YWHAG SPRED2 TTYH3 RANBP2 SKIL SLC7A1 ZYX
